# PD002215

Organism: Homo sapiens
Source: Probes & Drugs

Targets (4):
- ALOX15 (arachidonate 15-lipoxygenase): biochemical pActivity 4.9
- FBXO3 (F-box protein 3): biochemical pActivity 4.35
- KDM4E (lysine demethylase 4E): biochemical pActivity 4.6
- MAPT (microtubule associated protein tau): biochemical pActivity 4.8
